# positive regulation of proteolysis (GO:0045862)

Organism: Drosophila melanogaster
Source: FlyEnrichr library GO Biological Process GeneRIF Predicted zscore
Set type: genes predicted for the term from their co-expression with genes already linked to it

Genes (13):
Bub3, Ran, asun, Incenp, ball, sub, His2Av, polo, BubR1, thoc5, Pbp49, Slbp, Klp67A
